Organism: Sus scrofa
Source: Gene Ontology annotations
Aspect: molecular function
Evidence codes: IBA biological aspect of ancestor; IEA electronic annotation

Genes annotated directly (3):
- PRDX2 (peroxiredoxin 2): enables, IBA
- PRDX4 (peroxiredoxin 4): enables, IBA
- PRDX5 (peroxiredoxin 5): enables, IEA; IBA

GO term: thioredoxin peroxidase activity
Catalysis of the reaction: [thioredoxin]-dithiol + H2O2 = [thioredoxin]-disulfide + H2O.
Identifier: GO:0008379
Synonyms: thiol peroxidase activity; TPx activity; TrxPx activity
Parent terms: is a thioredoxin-dependent peroxiredoxin activity
